microRNA set: GO0018158 protein oxidation
Species: Homo sapiens
Database: miEAA, miRWalk GO mature

microRNAs (1):
- hsa-miR-92b-3p
